Gene set: PMC4139505-jrd-60-304.pdf-6-LHX2 LHX2
Species: Homo sapiens
Database: Enrichr library Rummagene transcription factors
Study: PMC4139505
Set type: gene sets mined from supplementary tables of open-access papers
Resource: https://rummagene.com/

Genes (18):
- FOXJ1 (forkhead box J1)
- HEY1 (hes related family bHLH transcription factor with YRPW motif 1)
- HEY2 (hes related family bHLH transcription factor with YRPW motif 2)
- ID3 (inhibitor of DNA binding 3)
- ISL1 (ISL LIM homeobox 1)
- KLF6 (KLF transcription factor 6)
- LHX3 (LIM homeobox 3)
- NFIB (nuclear factor I B)
- NKX3-1 (NK3 homeobox 1)
- OTX2 (orthodenticle homeobox 2)
- PAX6 (paired box 6)
- RUNX1 (RUNX family transcription factor 1)
- SP1 (Sp1 transcription factor)
- TAL1 (TAL bHLH transcription factor 1, erythroid differentiation factor)
- TCF7L2 (transcription factor 7 like 2)
- TEAD2 (TEA domain transcription factor 2)
- ZFP36 (ZFP36 zinc finger CCCH-type)
- ZFP36L1 (ZFP36 like 1 zinc finger CCCH-type)
